Organism: Caenorhabditis elegans
Source: WormEnrichr library Coexpression Predicted GO Molecular Function 2018
Set type: genes predicted for the term from their co-expression with genes already linked to it

Genes (200):
lgc-4, npr-1, kcnl-1, mec-4, lgc-50, mec-17, shw-1, tbc-16, npr-18, flp-1, mec-2, trp-2, M03C11.1, unc-8, unc-2, slo-1, cccp-1, irk-1, F43C9.2, marc-5, avr-15, gpa-7, acr-2, gbb-1, unc-104,
zyx-1, egl-47, slo-2, cest-19, shl-1, cha-1, flp-18, pef-1, plc-1, mgl-2, unc-80, gar-2, unc-43, kcnl-3, lgc-58, klp-4, unc-7, dop-2, snt-1, aat-5, gar-3, flp-9, mec-7, gpcp-1, mgl-3,
rab-3, gnrr-4, gpa-2, C01C4.3, glr-5, kin-29, npr-3, ckr-2, lgc-30, clip-1, acr-12, scd-2, snt-7, ser-2, nac-3, snt-5, dop-1, gpa-14, kcnl-4, unc-25, lev-1, klu-2, lgc-39, twk-7, snt-4,
mec-3, npr-27, daf-37, ccb-1, mod-1, ida-1, ncx-4, lgc-56, tax-6, sad-1, syd-1, deg-3, unc-58, unc-18, gar-1, kvs-3, tmc-1, pdfr-1, hif-1, glc-4, cpna-5, mps-1, cpna-4, camt-1, sulp-1,
des-2, unc-73, exp-2, ser-7, trp-1, gpa-3, arrd-17, tyra-3, aex-6, kvs-2, unc-47, unc-49, kcc-2, ptl-1, cho-1, tbc-8, egl-23, lgc-57, unc-14, amt-3, dlk-1, F21D12.3, dyn-1, pde-1, kvs-1,
dop-5, pcdr-1, sta-1, glc-3, cka-2, ubc-17, unc-13, dat-1, twk-29, dop-3, sem-4, tpa-1, snt-3, egl-36, tom-1, ser-4, shk-1, lgc-46, seb-3, avr-14, klu-1, egl-2, unc-36, ckk-1, dgk-1,
twk-17, kcnl-2, egl-19, acr-19, lgc-41, trk-1, cmk-1, cat-1, sbt-1, lron-14, flp-7, mef-2, Y42A5A.1, unc-103, jnk-1, eat-4, npr-28, kin-2, unc-77, cdkl-1, lgc-55, daf-38, inx-1, tbc-18, flp-11,
pitp-1, cca-1, npr-16, egl-21, tig-2, tyra-2, twk-43, glr-1, unc-9, gbb-2, rab-37, cal-4, aex-3, F10E7.9, unc-10, cdk-14, lgc-38, mec-1, saeg-1, abts-3, che-7, pde-4, H10E21.5, tag-180, twnk-1

Set: potassium channel activity (GO:0005267)
